HHIPL1 (Homo sapiens): relations recorded in MSigDB transcription factor motif sets

HHIPL1 has its expression controlled by MAZ; RUNX1.